ADAM cysteine
Homo sapiens, Enrichr library Pfam InterPro Domains

Set type: genes whose proteins contain a domain or belong to a family
Resource: ftp://ftp.ebi.ac.uk/pub/databases/interpro/

Genes (18):
ADAM9, ADAM29, ADAM19, ADAM18, IPR006586, ADAM2, ADAM15, ADAM28, ADAM33, ADAM22, ADAM30, ADAM12, ADAM23, ADAM7, ADAM32, ADAM21, ADAM8, ADAM11
